# FOXR1 (forkhead box R1)

Organism: Homo sapiens
Source: ChEA3 tissue library, fibroblast
Content: genes co-expressed with the factor in samples of this tissue

Co-expressed genes (300):
ZNF736P3Y, RP11-234P3.4, MAPRE1P1, RP11-463C14.1, RP11-237P21.1, ATP5MFP1, BP-2171C21.6, RP11-175B9.2, IMMP1LP1, RP11-1060J15.3, RP11-716A19.3, AL049758.2, AC133141.1, NDUFS5P3, RP3-352A20.1, NUTF2P4, KRT18P54, NR2E3, GABRR1, SULT6B1, NRADDP, REC114, PSD2, SUMO2P5, RP11-759F5.1,
RPS15AP16, RP11-51L5.7, UPK2, RP4-535B20.2, OR7D1P, OR4C4P, CH507-9B2.2, CDRT15P14, NRXN3, CTD-2302E22.1, SMIM18, KRT18P63, RP11-415I12.1, FUT7, KLHL2P1, WTAPP1, PDE8B, ZNF514, PDCD1LG2, HIGD1AP16, ZNF433, RP11-366M4.2, DDAH1, ASS1P4, RP11-793H13.12,
FANK1, TTC23L, MUTYH, RNF144B, RNF212B, MIP, RP11-409K15.1, RPL36AP10, OBSCN-AS1, ELOA2, AP000619.6, RPL7P53, RP3-348I23.3, SLC67A1-AS, RP11-848D3.4, RPSAP67, RPL23AP3, CTB-49A3.1, TRMT112P3, RP11-632K20.2, RP11-46H11.2, RPS15AP10, AL356585.1, AL356585.2, PGBD3,
RPL7P43, RPL39P18, ARK2N, COX4I1P1, MAGOH3P, ASAH2B, RP11-177A2.5, AC125232.1, RLN2, RSBN1, GRAMD4P7, RP11-463D19.2, ANKRD65, HSFY3P, GSKIP, AF121897.4, ELL2, CABYR, MTRR, RP1-241P17.4, SPDYE22P, RP11-2J18.1, RPL17P17, RP11-1094M14.7, SHLD2,
NEDD1, HMGN2P41, AF224669.3, ZFP90, RP11-325E14.2, RPL21P109, RPL34P6, RP13-726E6.2, POU5F2, TRAV33, OR6M1, CISH, VWA2, ARF4P3, RP11-414C16.1, C1orf198, AC006026.1, PPIEL, TUBA3C, AL358113.1, STAC, ZNF28, RP11-80I15.1, SIK1, OFD1P7Y,
AMACR, ZNF709, ZNF681, CFAP263, CFAP96, RP11-484D2.3, PPIAP25, VIM2P, RP11-730G20.2, HDGFP1, RAB3D, AC015977.5, PRH1, SMCO1, ASGR2, SOST, MID2, SLC25A38, SLC33A1, SIGLEC16, ZNF300, RP4-800G7.1, RP11-40G16.1, RPL35P4, JKAMP,
RP1-146I3.1, RPL21P13, DZIP1L, C3orf62, NCF2, RP11-490D19.8, YWHAQP6, NALCN, TRAV30, RNASEL, AP000687.1, AC008264.4, NDUFS1, EEF1AKMT3, RPL21P40, TARBP1, PDK1, CKS1BP6, RBFA, ADGRG6, AL355480.3, AC073476.1, SETD4, RBM45, TXNP6,
LY6G6E, RP11-462B18.1, NECAB2, NRROS, WAPL, RPL35P9, OR7A19P, TYRO3P, GS1-124K5.12, BEST2, CTD-3138B18.4, GOLGA8IP, ADAD2, ZKSCAN5, RP11-1042B17.1, NEURL2, TMEM25, UBE2NL, GS1-114I9.3, RP11-98J23.2, OSTF1P1, ABC7-42404400C24.1, RP11-136G2.1, ZNF71, MTERF1,
UBE2CP1, RP3-454G6.2, RP11-109N23.5, REXO4, CST6, XCR1, NUDT13, FAR2P4, RFTN1P1, TRPC6, ZBTB41, RP11-21M7.2, TMEM39A, RP11-347C12.1, PIGM, AEBP2, AC144530.1, RPL32P29, RP1-261D10.1, SPATA24, RP11-51L5.5, ATP6V1D, ESF1, MED23, ING2,
SPAG11B, ZPBP2, SNX18P25, RP11-296E7.1, SUMO2P1, ENO3, DUSP7, AC092651.1, ARHGAP18, USP25, HCG27, SKIC8, RSPH14, RPS4XP20, RP4-635E18.9, CENPL, SH3RF1, SLC22A14, JAK2, RP11-383G6.4, RP4-778K6.1, LCA5, CEP135, TEX10, CTD-2184D3.1,
KLRC1, RPL36P16, THUMPD2, AC004231.7, CXorf38, RPL12P32, TAS2R12P, WBP1LP2, PMS2P10, MAPK6P4, TXNDC9, IFT81, ARV1, TMSB4XP8, APOC2, TXNP3, RPL23AP19, RP11-460I13.6, RP11-33A14.3, RPS14P8, CDAN1, FAM110B, PHYHD1, AC007881.4, PSMB10,
RP11-299L17.1, SPDYA, STARD4, GPATCH2, NTN5, ZNF786, TTC1, RRAGB, RPL31P7, ADAM11, NPM1P36, BATF3, DRC3, RPL23AP89, OR4A14P, ENAH, RP11-429P3.2, SPIN2B, STYK1, DSTNP2, NPIPA3, RP11-175P13.3, MT1F, DPEP2, PPCS
